Gene list: Capillary malformation-arteriovenous malformation ORPHA:137667
Species: Homo sapiens
Database: Enrichr library Orphanet Augmented 2021
Set type: genes associated with a disease
Resource: http://www.orphadata.org/

Genes (101):
AKAP11, VPS13C, PCNX1, ANKIB1, ERCC6L2, MON2, NF1, RELCH, DICER1, ANKRD17, VPS13B, SMG1, JMJD1C, SKIC3, ZBTB41, EEA1, CHD9, VPS13A, PIK3C2A, USP34, ERCC6, PIKFYVE, PJA2, SOS1, NFAT5,
STAG1, UBE3A, LTN1, SNX13, RALGAPB, KIF5B, APC, CDK17, DNAJB14, TASOR, SETD2, MACF1, RIF1, TAOK1, WASHC4, SMARCAD1, ERBIN, RAB11FIP2, BDP1, MYO9A, BIRC6, DMXL1, ZNF484, SECISBP2L, DNAJC13,
SLC4A7, CLOCK, ARFGEF1, KMT2C, RIC1, DOP1A, MED13, TRIP11, UBR1, ZBED6, RUFY2, DENND4C, AFF4, CEP170, DLG1, MED23, SLK, UBR5, ASH1L, TRIP12, GSK3B, RC3H2, ATR, RAB3GAP2, TNKS2,
MIB1, RGPD8, MAP4K5, BMPR2, STRN, RANBP2, FRYL, FER, CEP192, ATRX, BLTP1, HACE1, HECTD1, SACS, EPG5, ATF2, LATS1, FNDC3A, RB1CC1, PIK3CA, UBA6, RASA1, UBR3, CEP290, SOS2,
PBRM1
